Organism: Caenorhabditis elegans
Source: WormEnrichr library PPI Hubs BioGRID 2018
Set type: interaction partners of the named gene

Genes (10):
acdh-1 cogc-3 dyb-1 gei-4 lin-15B lin-36 npp-7 pat-12 slfl-5 tac-1

Gene set: unc-15
